# Hereditary Breast And Ovarian Cancer Syndrome

Organism: Homo sapiens
Source: Harmonizome dataset DisGeNET Gene-Disease Associations
Set type: disease
Association: gene-disease associations curated from genetic association studies
Measurement: genetic association by data aggregation from genome-wide association and other genetic association studies

Genes (68):
- FANCC (FA complementation group C)
- ABRAXAS1 (abraxas 1, BRCA1 A complex subunit)
- VHL (von Hippel-Lindau tumor suppressor)
- RASSF7 (Ras association domain family member 7)
- NRAS (NRAS proto-oncogene, GTPase)
- FAP (fibroblast activation protein alpha)
- ALYREF (Aly/REF export factor)
- SLC22A12 (solute carrier family 22 member 12)
- BRCA2 (BRCA2 DNA repair associated)
- PRSS1 (serine protease 1)
- MSH6 (mutS homolog 6)
- NF2 (NF2, moesin-ezrin-radixin like (MERLIN) tumor suppressor)
- NBN (nibrin)
- RAD50 (RAD50 double strand break repair protein)
- PMS2 (PMS1 homolog 2, mismatch repair system component)
- FANCA (FA complementation group A)
- IGFBP4 (insulin like growth factor binding protein 4)
- NOTCH3 (notch receptor 3)
- COL11A2 (collagen type XI alpha 2 chain)
- BRIP1 (BRCA1 interacting DNA helicase 1)
- RAD51D (RAD51 paralog D)
- EPHA3 (EPH receptor A3)
- MLH1 (mutL homolog 1)
- RAD51B (RAD51 paralog B)
- CHEK2 (checkpoint kinase 2)
- CDK2 (cyclin dependent kinase 2)
- HSD17B13 (hydroxysteroid 17-beta dehydrogenase 13)
- HSD11B2 (hydroxysteroid 11-beta dehydrogenase 2)
- ERCC4 (ERCC excision repair 4, endonuclease catalytic subunit)
- EMSY (EMSY transcriptional repressor, BRCA2 interacting)
- HOXB13 (homeobox B13)
- PTEN (phosphatase and tensin homolog)
- DHX8 (DEAH-box helicase 8)
- APRT (adenine phosphoribosyltransferase)
- KRAS (KRas proto-oncogene, GTPase)
- MRC1 (mannose receptor C-type 1)
- KIT (KIT proto-oncogene, receptor tyrosine kinase)
- TP53 (tumor protein p53)
- MRE11 (MRE11 double strand break repair nuclease)
- MSH2 (mutS homolog 2)
- WT1 (WT1 transcription factor)
- CDKN2A (cyclin dependent kinase inhibitor 2A)
- BRCA1 (BRCA1 DNA repair associated)
- CDH1 (cadherin 1)
- RAD51C (RAD51 paralog C)
- ERBB2 (erb-b2 receptor tyrosine kinase 2)
- PMS1 (PMS1 homolog 1, mismatch repair system component)
- HSD17B1 (hydroxysteroid 17-beta dehydrogenase 1)
- OLA1 (Obg like ATPase 1)
- BARD1 (BRCA1 associated RING domain 1)
- CRYGD (crystallin gamma D)
- BCCIP (BRCA2 and CDKN1A interacting protein)
- PALB2 (partner and localizer of BRCA2)
- AR (androgen receptor)
- HSD17B7 (hydroxysteroid 17-beta dehydrogenase 7)
- PARP1 (poly(ADP-ribose) polymerase 1)
- SEM1 (SEM1 26S proteasome subunit)
- HRAS (HRas proto-oncogene, GTPase)
- S100A2 (S100 calcium binding protein A2)
- RAD51 (RAD51 recombinase)
- C11orf65 (chromosome 11 open reading frame 65)
- ATM (ATM serine/threonine kinase)
- DHRS11 (dehydrogenase/reductase 11)
- MFAP1 (microfibril associated protein 1)
- RB1 (RB transcriptional corepressor 1)
- MSH3 (mutS homolog 3)
- APC (APC regulator of Wnt signaling pathway)
- RAD52 (RAD52 DNA repair protein)

Link: https://www.disgenet.org/browser/0/1/0/C0677776
